# endoplasmic reticulum-Golgi intermediate compartment membrane

Organism: Homo sapiens
Source: Harmonizome dataset GO Cellular Component Annotations 2025
Set type: cellular component
Association: gene-cellular component associations from curated gene annotations
Measurement: association by literature curation

The lipid bilayer surrounding any of the compartments of the endoplasmic reticulum (ER)-Golgi intermediate compartment system. (Gene Ontology, GO_0033116)

Genes (53):
- LAMP5 (lysosome associated membrane protein 5)
- STING1 (stimulator of interferon response cGAMP interactor 1)
- KDELR1 (KDEL endoplasmic reticulum protein retention receptor 1)
- SPPL3 (signal peptide peptidase like 3)
- GRIA1 (glutamate ionotropic receptor AMPA type subunit 1)
- GALNT1 (polypeptide N-acetylgalactosaminyltransferase 1)
- CNIH1 (cornichon family member 1)
- RAB1B (RAB1B, member RAS oncogene family)
- TMED2 (transmembrane p24 trafficking protein 2)
- TBC1D20 (TBC1 domain family member 20)
- BET1 (Bet1 golgi vesicular membrane trafficking protein)
- SEC22B (SEC22 homolog B, vesicle trafficking protein)
- NAT8 (N-acetyltransferase 8 (putative))
- FOLR2 (folate receptor beta)
- SEC14L2 (SEC14 like lipid binding 2)
- F5 (coagulation factor V)
- F8 (coagulation factor VIII)
- PLPP3 (phospholipid phosphatase 3)
- WHAMM (WASP homolog associated with actin, golgi membranes and microtubules)
- CTSZ (cathepsin Z)
- VPS13B (vacuolar protein sorting 13 homolog B)
- CALR (calreticulin)
- CNIH3 (cornichon family AMPA receptor auxiliary protein 3)
- GORASP1 (golgi reassembly stacking protein 1)
- CTSC (cathepsin C)
- SEC14L3 (SEC14 like lipid binding 3)
- TMED3 (transmembrane p24 trafficking protein 3)
- SERPINA1 (serpin family A member 1)
- CNIH2 (cornichon family AMPA receptor auxiliary protein 2)
- TAPBP (TAP binding protein)
- GOLGA2 (golgin A2)
- TM6SF2 (transmembrane 6 superfamily member 2)
- UVRAG (UV radiation resistance associated)
- MCFD2 (multiple coagulation factor deficiency 2, ER cargo receptor complex subunit)
- PALS1 (protein associated with LIN7 1, MAGUK p55 family member)
- TGFA (transforming growth factor alpha)
- VMA12 (vacuolar ATPase assembly factor VMA12)
- STX5 (syntaxin 5)
- ZDHHC9 (zDHHC palmitoyltransferase 9)
- CSNK1D (casein kinase 1 delta)
- INS (insulin)
- CD59 (CD59 molecule (CD59 blood group))
- AZIN2 (antizyme inhibitor 2)
- CD55 (CD55 molecule (Cromer blood group))
- COL7A1 (collagen type VII alpha 1 chain)
- YKT6 (YKT6 vesicular SNARE protein)
- LMAN1 (lectin, mannose binding 1)
- GOSR2 (golgi SNAP receptor complex member 2)
- TMED7 (transmembrane p24 trafficking protein 7)
- AREG (amphiregulin)
- TMED10 (transmembrane p24 trafficking protein 10)
- MOGAT1 (monoacylglycerol O-acyltransferase 1)
- TMED9 (transmembrane p24 trafficking protein 9)

Link: http://amigo.geneontology.org/amigo/term/GO:0033116
